mitochondria alignment variant WBPhenotype:0001577
Caenorhabditis elegans, WormEnrichr library RNAi Phenotypes WormBase 2018

Set type: genes associated with a phenotype

Genes (124):
abi-1, abl-1, act-1, act-2, act-3, act-4, act-5, akt-1, allo-1, arf-1, arx-4, atn-1, bre-1, C04G6.4, C47B2.2, ced-10, ced-12, ced-2, ced-5, clp-1, cnt-1, crn-1, crt-1, cutc-1, cyb-1,
cyb-2.1, cyb-2.2, cysl-1, daf-18, daf-2, deb-1, dep-1, dyn-1, erm-1, eva-1, F22B5.10, F22F7.7, F25H2.12, F26A3.4, F31F4.1, fem-2, fln-2, fnta-1, gap-2, git-1, har-1, hgo-1, him-4, hip-1, hsp-1,
hsp-6, icd-1, ifa-1, inso-1, jnk-1, kin-1, let-502, let-60, let-92, lim-9, lov-1, M79.2, mlp-1, mom-4, mpk-1, nap-1, ndrr-1, nhx-2, npp-20, pab-1, pat-2, pat-3, pat-4, pat-6, pbs-2,
pck-1, pfn-1, phaf-1, plc-3, pld-1, ppk-1, ptp-1, ptp-3, pxl-1, pyk-2, rga-5, rho-1, rml-1, rrc-1, rsbp-1, sdn-1, sem-5, set-18, set-23, sip-1, smg-8, snr-6, sorb-1, spv-1, sta-1,
syd-2, T04C9.1, T08B2.11, T12D8.9, tba-4, tln-1, tns-1, tsp-8, ttll-12, txt-9, ufc-1, ufd-1, unc-103, unc-112, unc-16, unc-73, unc-97, vab-10, vav-1, vha-9, Y19D2B.1, Y1A5A.1, Y57G11C.3, zyx-1
